# neurodevelopmental disorder with growth impairment, quadriparesis, and poor or absent speech

Organism: Xenopus tropicalis
Source: Alliance of Genome Resources disease annotations
Evidence codes: IEA electronic annotation

An autosomal recessive intellectual developmental disorder characterized by global developmental delay, delayed walking or inability to walk, moderate to profoundly impaired intellectual development with poor or absent speech, and poor overall growth, often with microcephaly that has material basis in homozygous mutation in the INPP4A gene gene on chromosome 2q11.

Associated genes (1):
- inpp4a (inositol polyphosphate-4-phosphatase type I A): implicated via orthology, IEA based on INPP4A (Hsa)

Identifier: DOID:0070811
Synonyms: NEDGQS
Parent terms: is a autosomal recessive intellectual developmental disorder; is a speech disorder
